Organism: Homo sapiens
Source: Harmonizome dataset TargetScan Predicted Nonconserved microRNA Targets
Set type: microRNA
Association: target gene-microRNA associations predicted using nonconserved miRNA seed sequences
Measurement: association by computational motif search

Genes (128):
ZBP1, ESR2, ZCCHC9, SIGLEC14, PARS2, CYP4F2, ARG2, VIRMA, PRR23A, FMO4, ATG10, PLPP5, TNFSF10, ABT1, ZNF10, POLQ, ZNF215, PUS7L, ZNF343, IL22RA1, ZNF792, SIGLEC5, LHCGR, C18ORF21, RPL36A,
RBM19, POM121L12, ZNF763, FAM20A, PLA2G2F, DDTL, ST7L, DOK3, TSEN34, STAG3, SDR42E1, RMI2, BTN2A1, TMEM144, CRTAM, SSX4, SSX5, CTPS2, AMACR, IFT80, SLC25A40, MRM1, SSX4B, STARD4, PKD1L2,
FNDC9, MMS22L, RGPD6, RGPD8, RFT1, SSX7, RGPD5, VPS33A, MUC4, SPRYD7, CD80, RPL34, C3orf38, DIP2A, ROBO4, AGXT2, ZNF268, XG, TEPSIN, TRMT10A, GPIHBP1, MC2R, FBXW4, ZNF587, PARP16,
KIF27, TMEM132E-DT, H2BC18, STARD9, PABIR3, UGT3A1, ODF2L, DYNC2LI1, USB1, DARS2, PRIM2, ZC3HAV1, ZNF417, AGBL1, NUGGC, BLOC1S1, ABHD14B, TMEM167A, MAN2A2, KRT5, SUOX, NOTCH2NLA, ACTMAP, CCL16, RSKR,
CDIN1, ZNF577, TEKT4P2, NAT14, CASZ1, NUDT15, H6PD, SMARCAD1, WDR73, PDLIM7, SLC35A2, ANAPC13, DTX3L, RBM12B, FMO2, CDKAL1, PLCXD1, DAPK2, GPAT3, DCN, EMB, GOLGA6L9, PLGLB1, AURKA, HNRNPUL1,
PLGLB2, CDH1, TFEC

Gene list: hsa-miR-98
microRNA 98. microRNAs (miRNAs) are short (20-24 nt) non-coding RNAs that are involved in post-transcriptional regulation of gene expression in multicellular organisms by affecting both the stability and translation of mRNAs. miRNAs are transcribed by RNA polymerase II as part of capped and polyadenylated primary transcripts (pri-miRNAs) that can be either protein-coding or non-coding. The primary transcript is cleaved by the Drosha ribonuclease III enzyme to produce an approximately 70-nt stem-loop precursor miRNA (pre-miRNA), which is further cleaved by the cytoplasmic Dicer ribonuclease to generate the mature miRNA and antisense miRNA star (miRNA*) products. The mature miRNA is incorporated into a RNA-induced silencing complex (RISC), which recognizes target mRNAs through imperfect base pairing with the miRNA and most commonly results in translational inhibition or destabilization of the target mRNA. The RefSeq represents the predicted microRNA stem-loop. [provided by RefSeq, Sep 2009] (NCBI Entrez Gene Database, 407054)
Link: http://www.targetscan.org/cgi-bin/targetscan/vert_70/targetscan.cgi?mirg=hsa-miR-98
